double-strand break repair via synthesis-dependent strand annealing (GO:0045003)
Saccharomyces cerevisiae, YeastEnrichr library GO Biological Process 2018

Set type: genes annotated to a Gene Ontology biological process

Genes (14):
- CSM2 (Csm2p)
- DMC1 (recombinase DMC1)
- IRC20 (E3 ubiquitin-protein ligase IRC20)
- MRE11 (MRX complex nuclease subunit)
- PSY3 (Psy3p)
- RAD51 (recombinase RAD51)
- RAD52 (recombinase RAD52)
- RAD54 (DNA-dependent ATPase RAD54)
- RAD55 (putative DNA-dependent ATPase RAD55)
- RAD57 (putative DNA-dependent ATPase RAD57)
- SAE2 (ssDNA endodeoxyribonuclease SAE2)
- SAE3 (Sae3p)
- SHU1 (Shu1p)
- SHU2 (Shu2p)
